# positive regulation of interleukin-1-mediated signaling pathway

Organism: Rattus norvegicus
Source: Gene Ontology annotations
Aspect: biological process
Evidence codes: ISO sequence orthology

Any process that activates or increases the frequency, rate or extent of interleukin-1-mediated signaling pathway.

Genes annotated directly (1):
- Il1r1 (interleukin 1 receptor type 1): acts upstream of or within, ISO

Identifier: GO:2000661
Synonyms: positive regulation of IL-1-mediated signaling pathway; positive regulation of interleukin-1-mediated signalling pathway
Parent terms: is a positive regulation of cytokine-mediated signaling pathway; is a regulation of interleukin-1-mediated signaling pathway
Regulates: positively regulates interleukin-1-mediated signaling pathway
